# positive regulation of activation-induced cell death of T cells (GO:0070237)

Organism: Mus musculus
Source: miEAA, GO Annotations indirect mature

microRNAs (15):
- mmu-miR-1192
- mmu-miR-141-3p
- mmu-miR-145a-5p
- mmu-miR-199a-5p
- mmu-miR-200a-3p
- mmu-miR-2136
- mmu-miR-23a-3p
- mmu-miR-23b-3p
- mmu-miR-31-5p
- mmu-miR-335-3p
- mmu-miR-466d-5p
- mmu-miR-466i-5p
- mmu-miR-466k
- mmu-miR-466l-5p
- mmu-miR-495-3p
